# PMC2872667__F4

Organism: Homo sapiens
Source: Harmonizome dataset PFOCR Pathway Figure Associations 2024
Set type: pathway
Association: protein-pathway associations extracted from figures in published literature
Measurement: association by literature curation

Skeletal Site-Related Variation in Human Trabecular Bone Transcriptome and Signaling (Pathway Figure Optical Character Recognition, )

Genes (14):
CLU, CYTL1, DCN, EGR1, HSPG2, IGFBP3, MMP2, PLN, POSTN, PTN, PTPRK, SOX9, SPARC, TIMP3

Study: PMC2872667
Link: https://pfocr.wikipathways.org/figures/PMC2872667__F4.html
